cleavage furrow
Saccharomyces cerevisiae S288C, Gene Ontology annotations

The cleavage furrow is a plasma membrane invagination at the cell division site. The cleavage furrow begins as a shallow groove and eventually deepens to divide the cytoplasm.

Identifier: GO:0032154
Parent terms: is a plasma membrane region; part of cell division site
Aspect: cellular component
Evidence codes: IMP mutant phenotype

Genes annotated directly (1):
- INN1 (Inn1p): part of, IMP PMID:19528296
